Relations of Homo sapiens CCN6 in curated interaction databases, through Pathway Commons

CCN6 interacts with ADAMTS7 (BioGRID) [PMID 33961781]; APBB2 (IntAct/BioGRID) [PMID 26186194, 28514442, 33961781]; COL6A2 (BioGRID) [PMID 33961781]; CRELD2 (IntAct/BioGRID) [PMID 26186194, 28514442, 33961781]; DDX47 (IntAct/BioGRID) [PMID 26186194, 28514442, 33961781]; FRAS1 (BioGRID) [PMID 33961781]; IL17RA (BioGRID) [PMID 33961781]; LDLR (BioGRID) [PMID 33961781]; LRP6 (BioGRID) [PMID 33961781]; NMU (BioGRID) [PMID 33961781]; NOTCH1 (BioGRID) [PMID 33961781]; NOTCH2 (BioGRID) [PMID 33961781]; PASK (BioGRID) [PMID 33961781]; POLR2D (IntAct/BioGRID) [PMID 28514442]; SCARB2 (BioGRID) [PMID 26186194]; SORL1 (BioGRID) [PMID 26186194, 33961781].